lysophospholipid acyltransferase activity
Sus scrofa, Gene Ontology annotations

Catalysis of the transfer of acyl groups from an acyl-CoA to a lysophospholipid.

Identifier: GO:0071617
Parent terms: is a acyltransferase activity, transferring groups other than amino-acyl groups
Child terms with annotated genes: lysophosphatidic acid acyltransferase activity (14); lysophosphatidylethanolamine acyltransferase activity (1)
Aspect: molecular function
Evidence codes: IBA biological aspect of ancestor; IEA electronic annotation

Genes annotated directly (4):
- LPCAT3 (lysophosphatidylcholine acyltransferase 3): enables, IBA
- LPGAT1 (lysophosphatidylglycerol acyltransferase 1): enables, IEA
- LPCAT4 (lysophosphatidylcholine acyltransferase 4): enables, IEA
- MBOAT7 (membrane bound O-acyltransferase domain containing 7): enables, IBA; IEA

Further genes annotated to more specific terms (13):
- ABHD5 (abhydrolase domain containing 5, lysophosphatidic acid acyltransferase)
- ABHD8 (abhydrolase domain containing 8)
- AGPAT1 (1-acylglycerol-3-phosphate O-acyltransferase 1)
- AGPAT2 (1-acylglycerol-3-phosphate O-acyltransferase 2)
- AGPAT3 (1-acylglycerol-3-phosphate O-acyltransferase 3)
- AGPAT4 (1-acylglycerol-3-phosphate O-acyltransferase 4)
- GPAT3 (glycerol-3-phosphate acyltransferase 3)
- LCLAT1 (lysocardiolipin acyltransferase 1)
- LPCAT1 (lysophosphatidylcholine acyltransferase 1)
- LPCAT2 (lysophosphatidylcholine acyltransferase 2)
- LPCAT2B (lysophosphatidylcholine acyltransferase 2b)
- PNPLA3 (patatin like phospholipase domain containing 3)
- SH3GLB1 (SH3 domain containing GRB2 like, endophilin B1)
